# Wdr5 (WD repeat domain 5)

Organism: Mus musculus
Source: TFLink, small- and large-scale evidence

Targets (394):
Insig2, Rcc1l, Rpl7l1, Retreg2, Ltv1, Anapc13, Tcof1, Atp5mc2, E2f3, Mgmt, Cep57, Optn, Klhdc8b, Rpl29, Pop5, Sdc1, Pmpcb, Abitram, Rpl7, U2surp, Sco2, Nbea, Tasp1, Phkb, Hmgcr,
Hcfc2, Rpl34, Tm9sf2, Wdr45b, Sel1l, Pigp, Vgll4, Klhl28, Kbtbd12, Cox18, Rasal3, Lias, Rpl15, Zfyve16, Cct4, Iqck, Rexo2, Dmc1, Rpl9, Pom121, Cdkn1a, Ap1g1, Ccdc71, Fkbp4, Hps5,
Eif4g1, Arih1, Ddx10, Adad1, Nkiras1, Golt1b, Frg2f1, Zfp866, Irak3, Psmd3, Pradc1, 4930519P11Rik, Slc35a1, Il1rap, Ptk2, Dnali1, Desi2, Klhl26, Snrpb, Cers2, Dgat1, Gm10717, Gabrb1, Mxd3, Azi2,
Klf16, Uchl1, Gas2, Gtf2h1, Psma1, Mapda, Mto1, 6820408C15Rik, Zfp646, Glg1, Mpdu1, Drg1, St7l, Csnk1d, Efcab12, Rack1, Ppil1, Tmbim4, Rasef, Atp5pb, Ubn2, Rps12, Armc8, Gdpd5, Rpl36a,
Dctn4, Ltbr, Uqcc4, Noc2l, Msh4, Edrf1, Mlf1, Stag3, Iqcg, Socs4, Zbtb40, Usp35, Ppm1h, Rpl24, Rpl13, Eef1g, Anapc11, Tspan12, Hmg20b, Rbm39, Rprd2, Ap1ar, Atg101, Klhl25, Gabra4,
Alad, Clk4, Dcaf13, Rpl35, Slc25a25, Ung, Hoxd1, Cyb561d1, Rce1, Dnajc1, Eif5a2, Adad2, Uqcc2, Fbxo7, Gm11168, Cxxc4, Kin, Cinp, Cstf1, Oxsm, Dab2, Map3k10, Rad51, Nradd, Plekhb2,
Resf1, Sh3bgrl2, Hyou1, Zfp280d, Tjap1, Prr19, Tusc1, Tmem131l, Incenp, Rpl35a, Rnf152, Senp5, Sema5b, Sall4, Clpp, Hexa, Ebag9, Pigg, Ccdc12, Pfn4, Dennd6a, Ppp2r2a, Glrx5, Enoph1, Rpl10a,
9430015G10Rik, Serf1, Slc25a31, Pogk, Ulk3, 2310057M21Rik, 8030441M13Rik, Raver1, Smc1b, Nt5c, Gm10719, Mob1a, Dctd, Tmem135, Rps10, Usp48, Osbpl5, Tiprl, Top6bl, Il10rb, Oard1, Ctsc, Pold1, Mtf2, Susd1,
Gm43720, Dzip1l, Cobll1, Gm10190, Cdkn2a, Slc9a1, Ribc2, Rpl31, Spp1, Bcas2, Gpc2, Gm10720, Exosc4, Cep63, Cdk6, Rpl36, Alkbh5, Actr1b, Rnh1, Bbx, Syce2, Rgs2, Trpm1, Gm10722, Dhx40,
Cnppd1, Prpf19, Hormad1, Kdm3a, Man2c1, 4933424G06Rik, Sphk2, Prpf3, Osbpl1a, Ccdc146, Kctd3, Rps17, Rpl19, Rpl11, Trim28, Ywhae, Cul2, Lnpk, Ptpdc1, Macrod2, Foxj3, Aagab, Impdh1, Nr1d1, Fscn1,
Ttc3, Gkap1, Selenow, Zfp707, Rps4x, Vps52, Atp5f1c, Zfp668, Recql, Ugp2, Fam20c, Zfp850, Dhx30, Rpl5, Iqch, Atxn2l, Chchd6, Med22, Trib3, Cops7b, Cenpw, Sfi1, Wdhd1, Dnah1, Cct6b,
Zfp329, Srek1ip1, Ddx39b, Cwc27, Ap5s1, Gm10308, Rpl39, Rgmb, Cc2d1a, Senp1, Rnf212, Alyref, Rnf168, Zfp507, Emc4, Macrod1, Trmt10a, Aurka, Lamtor1, Pum1, Gnb1l, Capza1, Pts, Brme1, Smn1,
Plaat5, Mov10l1, P4htm, Slc22a21, Bltp3a, Btbd18, Zfp513, Rps8, Zbtb35, Npdc1, Tdrd1, Cdk5rap3, Atad3a, Parl, Prima1, Bcl2l11, Errfi1, Ssbp4, Pigl, Fam76b, Rps3, Ube2v1, Hectd3, Hexim2, Nup107,
Snip1, Rps15a, Otud5, Atp6v1b2, Knop1, Capn10, Sgms1, Ubald1, Rpl26, Rps18, Gpc3, Elmod2, Rpl8, Lcmt2, Rps2, Elp1, Gm17535, Xrn2, Fbxo30, Frat2, Gde1, Mrps15, Bud31, Pls1, Ptp4a1,
Rpl18, Ckap5, Hnrnpdl, Brd2, Boll, Taf7l, 1700001O22Rik, Cmc1, Rpl41, Rps14, Btg3, Rpl7a, Isy1, Ppp2r3d, Gm10715, Rsbn1, Dnajc27, Golga1, Ctsl, Plcxd2, Ccnj, Pou2f1, Zkscan2, Hccs, Shcbp1l,
Psmb4, Telo2, Evc2, Repin1, Slc25a29, Slc26a2, Henmt1, Cpsf1, Marchf5, Tmco1, Vps51, Mttp, Zfp830, Wdr77, BC049762, Yars2, Dhx9, Rpl27, Pdap1
